Organism: Mus musculus
Source: miEAA, GO Annotations indirect mature

microRNAs (18):
- mmu-miR-125a-5p
- mmu-miR-125b-5p
- mmu-miR-183-5p
- mmu-miR-184-3p
- mmu-miR-188-5p
- mmu-miR-19a-3p
- mmu-miR-26a-5p
- mmu-miR-297b-3p
- mmu-miR-30e-5p
- mmu-miR-31-5p
- mmu-miR-351-5p
- mmu-miR-466a-3p
- mmu-miR-466d-3p
- mmu-miR-466e-3p
- mmu-miR-467g
- mmu-miR-669f-3p
- mmu-miR-669m-3p
- mmu-miR-670-5p

microRNA set: Norrin signaling pathway (GO:0110135)
